Set: positive regulation of adipose tissue development
Species: Homo sapiens
Database: Harmonizome dataset GO Biological Process Annotations 2025
Link: http://amigo.geneontology.org/amigo/term/GO:1904179
Set type: biological process
Association: gene-biological process associations from curated gene annotations
Measurement: association by literature curation

Genes (8):
LPL NCOA1 NCOA2 PPARG PRKAA1 SIRT1 SORL1 TRPM4
